Organism: Mus musculus (genes given as human orthologs)
Source: Harmonizome dataset MPO Gene-Phenotype Associations
Set type: phenotype
Association: gene-phenotype associations from phenotyping studies of knockout mice
Measurement: association by various assays depending on phenotype

Genes (40):
RUNX1, PKD1, HSPG2, TGFBR1, TCF21, BRAF, RHEB, HAND1, F2R, GAB1, HEG1, ANKRD17, CASP8, WNK1, XIAP, TDG, WT1, WASF2, FBN1, PKP2, F2, RTEL1, LMF1, MUS81, ITGB8,
JUP, TAB1, IGF2R, LATS2, ITGA4, CCM2, CXADR, HOPX, FLT4, TMSB4X, NACA, CBFB, TBXT, LPAR4, TGFBR2

Set: heart hemorrhage
bleeding into the heart (Mammalian Phenotype Ontology, MP_0009698)
Link: http://www.informatics.jax.org/searches/Phat.cgi?id=MP:0009698
